Gene list: Axenfeld-Rieger syndrome
Species: Homo sapiens
Database: Enrichr library Jensen DISEASES
Set type: genes associated with a disease
Resource: http://diseases.jensenlab.org/

Genes (10):
- COL25A1 (collagen type XXV alpha 1 chain)
- CYP1B1 (cytochrome P450 family 1 subfamily B member 1)
- DLX2 (distal-less homeobox 2)
- HDAC9 (histone deacetylase 9)
- NDST3 (N-deacetylase and N-sulfotransferase 3)
- OPTN (optineurin)
- PITX2 (paired like homeodomain 2)
- PRSS12 (serine protease 12)
- SLC13A3 (solute carrier family 13 member 3)
- SMYD1 (SET and MYND domain containing 1)
